Organism: Homo sapiens
Source: Enrichr library DepMap CRISPR GeneDependency CellLines 2023
Set type: genes whose CRISPR knockout reduces the fitness of a cancer cell line
Resource: https://depmap.org/

Genes (619):
AAAS, AARS2, ACACA, ACAD9, ACSL3, ACTR5, ADAT3, AIFM1, AKR1B15, ALG10, ALG10B, ALG5, AMY2A, ANKRD11, ANKRD65, ANKS6, APEX2, AQP10, AQP7, ARHGEF7, ARMC5, ARMC6, ARPC2, ASS1, ATG9A,
ATIC, ATP23, ATP5MC2, ATP5ME, ATP5MG, ATP5PF, ATP5PO, ATXN10, AURKAIP1, AVIL, AVPR1A, BAP1, BARD1, BAZ1B, BCDIN3D, BCS1L, BGLAP, BLTP2, BMF, BRCA2, BRI3, BRMS1, BRPF1, BSN, C17orf58,
C18ORF21, C1D, C1QBP, C2orf68, C3orf38, C9orf57, C9orf78, CACNA2D2, CACNB3, CAMLG, CAMP, CAND1, CARD10, CARM1, CASC3, CBFB, CBX1, CCDC12, CCDC144A, CCDC47, CCDC51, CCDC71, CCDC87, CCDC9, CCNC,
CCND3, CCR3, CDC25A, CDC42SE1, CDH2, CDK5RAP3, CDK6, CDS2, CENPO, CENPP, CEP131, CEP97, CHCHD3, CHCHD5, CHKA, CHTOP, CHUK, CITED4, CKS2, CMIP, CNOT7, CNOT9, COA5, COA6, COA7,
COASY, COG2, COG6, COIL, COP1, COQ2, COQ7, COX6B1, COX6C, COXFA4, CTDSPL2, CUL2, CWF19L1, CYC1, DARS2, DAXX, DCTN1, DDA1, DDN, DDX28, DET1, DHRS13, DHRS4, DHX30, DHX35,
DIAPH3, DICER1, DIDO1, DMRTB1, DNAAF5, DNAJC19, DNLZ, DOCK7, DOLK, DPH1, DPH6, DPM2, DPM3, DPY30, DROSHA, E2F3, EAF1, EARS2, EEF1A1, EEFSEC, EFR3A, EHMT2, EIF4H, EIF5AL1, ELMOD3,
ELOF1, EMC1, EMC2, EMC4, EMC6, ENDOG, ENO1, ENPP7, EPOP, ERCC6L, ESCO2, EXOC8, FAAP100, FAF2, FAM25A, FARS2, FASN, FASTKD5, FBLIM1, FCGR1A, FERMT2, FLCN, FLRT1, FOXO3B, FUBP1,
FZR1, GADD45GIP1, GALE, GATAD2A, GATC, GCSH, GET1, GET4, GFM1, GGCX, GGT1, GGTLC1, GIT1, GJA3, GLRX3, GLRX5, GNB1, GNB2, GOLT1B, GPI, GPR37L1, GTPBP10, H3-3B, HID1, HIGD2A,
HK2, HNRNPD, HOXA9, HSBP1, HSD17B10, HSD17B12, HSPA13, IBA57, IDI1, IKBKB, IKBKG, IMPDH2, INHBE, INO80C, INTS10, INTS13, INTS14, INTS15, INTS4, IQCF3, ISCA1, ITGA2B, ITGAV, ITGB5, ITPK1,
IWS1, JUN, KAT7, KATNB1, KCTD10, KDM5B, KDM8, KIF18B, KPNA2, KPNA4, KRT8, KRTAP10-9, KRTAP21-1, KRTAP9-6, LAGE3, LAMB2, LAMTOR1, LAMTOR4, LARS2, LCE1F, LCE2C, LCMT1, LEMD2, LENG1, LENG8,
LEO1, LGALS3BP, LGALS9, LMNA, LMNB1, LRRC57, LRRC73, LRRK2, LST1, LUC7L2, M1AP, MANF, MAP2K7, MAP3K7, MAPK1, MAPKAP1, MATN1, MCMBP, MCTS1, MEAF6, MED19, MED24, MEIOC, MEIS3, MEMO1,
MEN1, METTL1, METTL17, MGAT1, MIB1, MIF4GD, MIMS1, MIOS, MLX, MORC2, MORF4L1, MPI, MPLKIP, MPRIP, MRE11, MRM2, MRM3, MRPL11, MRPL12, MRPL14, MRPL15, MRPL16, MRPL17, MRPL18, MRPL19,
MRPL2, MRPL20, MRPL22, MRPL23, MRPL28, MRPL3, MRPL40, MRPL44, MRPL46, MRPL47, MRPL48, MRPL50, MRPL51, MRPL54, MRPL58, MRPL9, MRPS17, MRPS18B, MRPS2, MRPS25, MRPS26, MRPS28, MRPS31, MRPS33, MRPS6,
MRPS9, MSL1, MTERF3, MTFMT, MTMR6, MYO9B, MYRF, NAA35, NASP, NCDN, NCOA4, NCOA5, NDUFA10, NDUFA13, NDUFA2, NDUFA3, NDUFA6, NDUFA8, NDUFA9, NDUFAF3, NDUFAF7, NDUFB1, NDUFB11, NDUFB4, NDUFB5,
NDUFB8, NDUFC1, NDUFS1, NDUFS2, NDUFS7, NDUFV1, NFKBIE, NFRKB, NGRN, NISCH, NPM1, NPR2, NR2C2AP, NRAS, NRBF2, NSMCE1, NSMCE2, NSUN4, NUDT17, NXT1, OCIAD1, ODR4, OLA1, ORC2, ORC3,
OS9, OTOP2, OTUD5, PAK2, PALB2, PARS2, PC, PCNP, PDCL, PDK2, PDPR, PDSS1, PEF1, PET117, PEX1, PFKFB4, PHF12, PIGC, PIGU, PIK3CA, PIK3R4, PKHD1, PKN2, PLEKHM1, PMVK,
PNKP, POFUT4, POGZ, POLR1G, PPARGC1B, PRADC1, PRCC, PRDM10, PRKAR1A, PRKAR2A, PROCA1, PRORP, PSMB11, PSTK, PTBP1, PTDSS1, PTK2, PTMS, PTTG1, PUM1, PYM1, PYURF, QRICH1, QRSL1, RAB18,
RAB6A, RAB7A, RAD51B, RANBP1, RAPGEF6, RARS2, RASGRP2, RB1CC1, RBBP7, RBM15B, RBM33, RBM5, RCC1L, RELA, RGP1, RHOF, RHOT1, RICTOR, RNASEK, RNF11, RNF123, RNF168, RNF31, RNF40, RNF41,
RPIA, RPL13A, RPL15, RPL21, RPL23A, RPL35A, RPL36A, RPL6, RPL7L1, RPP25L, RPRD1B, RPRD2, RPS10, RPS2, RPSA, RPUSD2, RPUSD4, RRAD, RRAGA, RRAGC, RRN3, RRP36, RSAD1, RSPH9, RSRC2,
RTRAF, RTTN, RUNX2, SCG5, SCYL1, SEC11A, SELENOH, SEPHS2, SEPSECS, SERF2, SETD1B, SETD2, SFTPA1, SHISA5, SHLD2, SHOC2, SLC16A1, SLC25A19, SLC25A26, SLC25A5, SLC2A1, SLC31A1, SLC35A2, SLC3A2, SLC7A5,
SLIRP, SMARCC1, SMG1, SMG8, SMS, SNAP29, SNRPA, SNRPD3, SOWAHC, SP2, SPAG4, SPCS1, SPECC1L, SPRR1B, SSBP1, ST3GAL1, STARD7, STEAP3, STEEP1, STK11, SUMO2, SVBP, TAF13, TBC1D10B, TCERG1,
TDG, TEAD1, TEFM, TEKT4, TFG, TIMM17A, TIMM50, TIMMDC1, TK1, TKT, TLCD1, TLN1, TMCO6, TNFSF10, TOMM70, TOR2A, TPRKB, TRAF6, TRAPPC13, TRIR, TRMT10C, TRMT6, TRMT61A, TRNAU1AP, TRUB2,
TSEN15, TSEN34, TWF1, TWNK, TXNRD1, TYRO3, UBA5, UBA7, UBC, UBE2G2, UBE2S, UBE3D, UBIAD1, UFC1, UFL1, UGP2, UNC45A, UNC50, UQCC3, UQCRB, UQCRQ, USB1, USE1, USP1, USP17L10,
USP32, UTP14A, VCL, VPS16, VPS29, VPS39, VPS52, VPS53, VPS54, WAC, WARS2, WDR36, WDR38, WDR48, WDR70, WDR89, WFDC9, WWTR1, XRCC2, YAP1, YIPF3, YIPF5, YPEL1, YPEL3, YTHDF2,
YWHAZ, ZBTB39, ZC3H13, ZEB2, ZFC3H1, ZFP36L1, ZMYND10, ZNF143, ZNF236, ZNF285, ZNF318, ZNF511, ZNF532, ZNF593, ZNF638, ZNF658, ZNF730, ZNRD2, ZSWIM8

Set: SK-MG-1
